flupentixol
Homo sapiens, Probes & Drugs

Targets (17):
- LMNA (lamin A/C): biochemical pActivity 4.78
- MEN1 (menin 1): biochemical pActivity 5.15
- SIGMAR1 (sigma receptor chaperone 1): biochemical pActivity 8.65
- DRD1 (dopamine receptor D1): antagonist; biochemical pActivity 7.7
- HTR2C (5-hydroxytryptamine receptor 2C): antagonist
- KMT2A (lysine methyltransferase 2A): biochemical pActivity 5.15
- DRD2 (dopamine receptor D2): antagonist; biochemical pActivity 8.82
- ADRA1A (adrenoceptor alpha 1A): antagonist
- HTR2A (5-hydroxytryptamine receptor 2A): antagonist
- CHRM1 (cholinergic receptor muscarinic 1): antagonist
- PMP22 (peripheral myelin protein 22): biochemical pActivity 4.72
- KCNK2 (potassium two pore domain channel subfamily K member 2): cellular pActivity 5.75
- DRD4 (dopamine receptor D4): biochemical pActivity 8.52
- GMNN (geminin DNA replication inhibitor): biochemical pActivity 4.9
- DRD3 (dopamine receptor D3): antagonist; biochemical pActivity 8.96
- DRD5 (dopamine receptor D5): antagonist; biochemical pActivity 8.1
- NFO: biochemical pActivity 4.8
